GABAergic neuron differentiation
Caenorhabditis elegans, Gene Ontology annotations

The process in which a neuroblast acquires the specialized structural and functional features of a GABAergic neuron.

Identifier: GO:0097154
Parent terms: is a neuron differentiation
Aspect: biological process
Evidence codes: IMP mutant phenotype

Genes annotated directly (1):
- unc-30 (Homeobox domain-containing protein;Homeobox protein unc-30): involved in, IMP PMID:11517269
